microRNA set: PLXNB1
Species: Homo sapiens
Database: miEAA, miRTarBase mature

microRNAs (19):
hsa-miR-1324, hsa-miR-1827, hsa-miR-1910-3p, hsa-miR-214-3p, hsa-miR-3165, hsa-miR-3166, hsa-miR-3612, hsa-miR-4524b-3p, hsa-miR-4695-5p, hsa-miR-650, hsa-miR-6511a-5p, hsa-miR-6828-5p, hsa-miR-6880-5p, hsa-miR-6894-5p, hsa-miR-7154-3p, hsa-miR-765, hsa-miR-766-5p, hsa-miR-7847-3p, hsa-miR-8071
